Gene set: Galactose
Species: Homo sapiens
Database: Harmonizome dataset MW Enzyme Metabolite Associations
Link: https://www.kegg.jp/entry/C00124
Set type: metabolite
Association: protein-metabolite associations from low-throughput or high-throughput metabolomics studies
Measurement: association by data aggregation

Genes (7):
AKR1B1, AKR1B10, GALC, GALM, GLA, GLB1, LCT
